Organism: Homo sapiens
Source: miEAA, TransmiR Transcription factors precursor

microRNAs (6):
- hsa-mir-206
- hsa-mir-1-1
- hsa-mir-455
- hsa-mir-133b
- hsa-mir-1-2
- hsa-mir-146a

microRNA set: TNFSF12
